Therapeutic Target Database, discontinued target

Drugs by highest clinical status
Discontinued in Phase 1: PF-3557156 (modulator)

Function: May have a role in muscle signal transduction. Hydrolyzes the second messenger cAMP, which is a key regulator of many important physiological processes.
EC number: EC 3.1.4.53
Class: Phosphoric diester hydrolase
Synonyms: TM22; High affinity cAMPspecific 3',5'cyclic phosphodiesterase 7A; High affinity cAMP-specific 3',5'-cyclic phosphodiesterase 7A
Gene: PDE7A
Target: Phosphodiesterase 7A (PDE7A)
